# ZNF497 (zinc finger protein 497)

Organism: Homo sapiens
Source: ChEA3 tissue library, liver
Content: genes co-expressed with the factor in samples of this tissue

Co-expressed genes (300):
RP11-694I15.7 RPL23AP50 RP11-25L5.2 DNM1P38 RP11-478H16.1 NDUFB4P9 RP11-395L14.17 BSN MTND3P1 XXBAC-BPGBPG34I8.2 UGT2A2 GOLGA6L17P CASQ2 GYG1P2 DADB-127H9.10 AC145212.2 GCNT1P1 AC073052.1 POM121B RPL7AP60 TMEM95 EXOC7P1 RP11-534I8.1 DAZ1 HELT
RP1-200G19.1 MROH8 SPDYE8 UCMA CFAP141 ZNF287 AC105052.1 RP13-13A3.1 PNKP AC002519.6 ZNF696 PCDHGB2 DAMA-236L13.20 RP11-98J23.1 TSC2 RP1-102E24.6 MAGIX NPIPB8 SPDYE9 RP11-2H8.3 RP11-295D4.7 PRAC1 ALG12 RP11-478C6.5 SFT2D3
DENND2A TSSK3 PKD2L2 SETDB1 ZNF513 KYAT1 QRICH2 ZNF837 ZNF500 OR11M1P ZNF517 RP11-490D19.8 ZNF784 GAPDHP45 ZNF672 RP11-588F10.1 WDR97 SLC38A10 TAOK2 FSD1L FRS3 TAS2R14 MBD3 NDST1 RP11-460E7.8
RP11-316J7.4 CEP63 ZNF213 VMAC AKT1S1 ZNF512B IDUA RP11-1212A22.1 ABCC10 ASB16 RBPJL ETV7 IGSF8 RP11-514P8.6 CTD-3148I10.9 RETREG2 C14orf132 HAUS1P1 FBXO10 MEGF8 PIWIL2 PPP1R37 SCOCP1 POLM DET1
FOSL1P1 EGLN2 NPIPA3 FAAP100 LMF2 CYB561D1 BICRA CRTC1 ASLP1 MGRN1 PLA2G6 GPAA1 DGKQ ZNF324B TSNARE1 BORCS8 PTCHD3P2 FGFR4 TVP23C CIC GLI4 PKD1 USB1 AKT2 RNPEPL1
MZF1 SPHK2 FZR1 EMC10 ZFTRAF1 LLNLR-285B5.1 MAU2 MARK4 CROCC TIGD5 GPSM1 DKKL1 RABEP2 SACK1H E4F1 PARP10 ZNF444 AF165138.7 LZTR1 WIZ TMEM175 MIB2 PHRF1 AC138969.4 ASCL4
RP11-120J4.1 SLC12A9 MROH1 ZBTB42 RRN3P3 USP6 CPSF1 TNRC18 DHX34 AADACL4 TRAV41 PLXNB1 EFNA2 PSKH1 SCRIB RBISP1 COL18A1 PCED1A SLC38A7 RP11-270B14.1 PACS2 CTBP1 AF196972.3 SCB-64M4.1 CYBC1
CACTIN LRRC14 LTBP3 ZFP41 CTD-2616J11.11 ADIPOR1P2 WBP1 TAF6 PIDD1 NR2F6 SYNE4 BLOC1S4 TBC1D17 PI4KA NCKAP5 RAB11B ZNF707 CC2D1A ZNF319 BRF1 TMEM259 PIP5K1C ADCK5 RTN4R SH3BP5L
RP11-252I14.1 KCNG2 MYH14 TBC1D16 GBA2 NECTIN2 ZNF844 CAPN15 YJU2B CCDC97 SERINC4 C3orf22 CCDC142 ZNF623 NPM1P2 CUL9 ANO8 SPDYE11 MED28P1 RP11-316K19.3 CRIPAK EPN1 ZNF48 FGFRL1 GNA12
FGFR3 FBXW4 ZNF335 CFAP100 SIPA1L3 STAG3L1 GNAT1 MED16 AARS2 GAK PCDHA4 EOGT ZC3H4 FOXP4 NISCH RP1-20N2.7 NPRL3 B3GALT6 LRP3 ZNF865 ZBTB22 SYS1-DBNDD2 UCKL1 CCDC154 LRIG2
BTBD2 ALDH16A1 ANKRD23 VN1R20P RP11-498D10.8 TUBGCP6 VAC14 SCAP PGAP6 TMEM8B TSSK6 ZNF358 ZC3H3 CTDP1 AMDHD2 ZNF76 GSDMD AC017035.2 RP13-15M17.1 TNPO2 ZNF646 APOE TTLL4 CLPTM1 PCNX3
FAM222A PTPN23 ZNF687 CTDSP1 CCDC71 TP53TG5 TCAF1P1 CORO1B UVSSA PUF60 SIX5 RAB11FIP4 CUL7 HSFY3P GRINA UNKL EPPK1 ARSA SERBP1P5 LRFN3 ARHGEF40 TBC1D24 SLC27A1 LRP5 RP11-732A19.1
